Childhood Hematopoietic Neoplasm
Homo sapiens, Harmonizome dataset DisGeNET Gene-Disease Associations

Link: https://www.disgenet.org/browser/0/1/0/C1332970
Set type: disease
Association: gene-disease associations curated from genetic association studies
Measurement: genetic association by data aggregation from genome-wide association and other genetic association studies

Genes (8):
- JAK2 (Janus kinase 2)
- BCL2 (BCL2 apoptosis regulator)
- ABL1 (ABL proto-oncogene 1, non-receptor tyrosine kinase)
- BCR (BCR activator of RhoGEF and GTPase)
- CIITA (class II major histocompatibility complex transactivator)
- THBD (thrombomodulin)
- KIT (KIT proto-oncogene, receptor tyrosine kinase)
- TSGA10 (testis specific 10)
